# abnormal chondrocranium

Organism: Xenopus tropicalis
Source: Xenbase phenotype annotations

Abnormality of chondrocranium.

Genes whose perturbation gives this phenotype (1):
- acbd6 (acyl-CoA binding domain containing 6): CRISPR PMID:37951597

Identifier: XPO:0100049
Synonyms: abnormality of chondrocranium
